Organism: Schizosaccharomyces pombe
Source: Gene Ontology annotations
Aspect: cellular component
Evidence codes: IDA direct assay

Genes annotated directly (9):
- hop1 (synaptonemal complex-associated protein hop1): is active in, IDA PMID:15226405; IDA PMID:33825974
- mek1 (meiosis-specific serine/threonine protein kinase): is active in, IDA PMID:15226405
- mug20 (protein mug20): is active in, IDA PMID:23395004; IDA PMID:33825974
- pmt3 (small ubiquitin-like modifier pmt3): is active in, IDA PMID:19756689
- rec10 (meiotic recombination protein Rec10): is active in, IDA PMID:15226405; IDA PMID:33825974
- rec24 (meiotic recombination protein Rec24): is active in, IDA (existence overlaps meiotic prophase I) PMID:21429938
- rec25 (meiotic recombination protein Rec25): is active in, IDA PMID:18514516; IDA PMID:33825974
- rec27 (meiotic recombination protein Rec27): is active in, IDA PMID:18514516; IDA PMID:33825974
- rec7 (meiotic recombination protein Rec7): is active in, IDA PMID:16532353

GO term: linear element
A proteinaceous scaffold associated with fission yeast chromosomes during meiotic prophase. Linear elements consist of a protein complex, LinE, with four main structural components (Rec10, Rec25, Rec27, and Mug20 in S. pombe) associated with chromatin. The resulting structure is related to but not equivalent to the synaptonemal complex.
Identifier: GO:0030998
Parent terms: is a synaptonemal structure
